Gene set: Claudication
Species: Homo sapiens
Database: Enrichr library MAGMA Drugs and Diseases
Set type: genes mapped to variants associated with a trait
Resource: https://github.com/nybell/drugsets/tree/main/DATA/GENESETS

Genes (13):
- ALDH1A1 (aldehyde dehydrogenase 1 family member A1)
- CSF2 (colony stimulating factor 2)
- CYP1A2 (cytochrome P450 family 1 subfamily A member 2)
- CYP2C19 (cytochrome P450 family 2 subfamily C member 19)
- CYP2C9 (cytochrome P450 family 2 subfamily C member 9)
- CYP2D6 (cytochrome P450 family 2 subfamily D member 6 (gene/pseudogene))
- CYP3A4 (cytochrome P450 family 3 subfamily A member 4)
- CYP3A5 (cytochrome P450 family 3 subfamily A member 5)
- PDE3A (phosphodiesterase 3A)
- PDE3B (phosphodiesterase 3B)
- THBD (thrombomodulin)
- TSHR (thyroid stimulating hormone receptor)
- VEGFA (vascular endothelial growth factor A)
